Organism: Homo sapiens
Source: ChEA3 tissue library, hematopoietic
Content: genes co-expressed with the factor in samples of this tissue

Co-expressed genes (300):
UBE2V1P10 TUBB4BP4 AC019178.2 RP11-91K8.2 OR6C71P SCGB1D1 SAP18P3 ALG1L7P RP3-510O8.3 RP5-908D6.1 SPRTN GS1-124K5.12 IGSF23 KBTBD4 SNX25 ZNF853 UQCRB EIF2B4 TRIM68 DAGLB CD27 FASTKD1 RPSAP60 TOP1P1 CTD-2350C19.5
ATG4C SH3TC1 CTB-147C22.3 BBS9 IFITM8P PLEKHF2 SPDL1 FAM219A ZNF730 TMEM87B DYDC2 RP11-752G15.4 RP11-925D8.1 RP1-102E24.6 PRKX BDH2 ABHD16B IP6K2 RP11-385M4.3 EEF1A1P13 LRRCC1 TPD52 RP11-455J15.1 FBXO28 RPL7P36
TARS2 HACD3 GLOD4 ALKBH1 ZNF709 ZNF609 TLCD5 BCRP4 CTD-2501B8.5 ZHX1 PHGDH ZNF791 MAGED1 RP11-364L4.1 DSN1 SNRNP40 RNF11 RP11-599J14.2 CTA-242H14.1 STYXL2 OR5AW1P RP11-406H23.5 SHCBP1 GHC-1077H7.2 CDKN3
ABHD10 EAPP ELK1P1 AC002523.1 RP11-541H12.1 RP1-37N7.6 CNN2P7 AC005178.1 DUX4L31 PSMC1P2 TMEM151A AC067945.3 TMEM80 RP11-307L3.2 CFL1P8 KRTAP15-1 RP11-15E18.5 ETDB RP11-467I20.5 AEBP2 RP11-641C17.1 FEN1P1 RP11-53I6.1 BTBD18 HLA-DRB1
RP11-757O6.4 FAM30C RP11-5P22.1 RP11-817O13.1 SSU72L5 H2AC10P TEX30 ZNF3 RNMT TFG SYNE3 ZNF778 CREBBP CSNK2A3 RARB TAF1B CENPA THAP1 ZNF101 GLULP6 AC007064.25 UBXN1 KNL1 VBP1 ERGIC2
PSMC1P10 AC098828.3 RP11-368J22.2 GBP4 PMCH RP11-188I24.1 CEP68 ZNF880 SCB-64M4.1 ANKRD20A1 IGHJ1 PGAP1 SDHAP2 RP11-290L1.6 CUL4B AC138517.5 LAMTOR3 PURA CPLX4 DNAJC25 RPL7P50 COG4 ZNF827 AC093166.2 CDK8
C4orf46 AC010878.3 RP11-467I20.3 CYP2B6 AP000354.2 SMAD2 UBA3 ETV5 TFF2 NGRN ATP5MFP6 AC009961.5 RCC2P3 AK6P1 SCOC PCK1 RP11-11M20.2 HMGB3P1 SMAD5 OBP2A RAC1P5 PJVK PPP3CA MPV17 LETM1
RPL38P3 GS1-124K5.2 RP3-370M22.8 RPL7P25 FAM30B INSL3 ANKRD36BP2 PLEKHA8P1 E2F3P2 MIF4GD TIFA SLC43A3 PDZD9 ARID5B FKBP9P1 RP11-57G22.1 PCDHGB9P GBP7 MAP3K2 RPL30P3 IQCH RP11-288E14.2 CYP4F30P RP11-554D14.5 RP11-96L14.7
RPA1 RPRD2 RAC1P4 IMPDH1P11 TTC7A RAPGEFL1 TNFRSF10D AKR1B1P7 PSMB10 CEBPG RPL7P53 VN1R17P ASPRV1 MRPL38 RPL5P7 HNRNPA1P28 AOC4P ZSWIM7 AP000344.4 ZNF154 RP11-342F17.2 DNAH10OS LENG1 RP11-370B6.1 TMEM209
PLPP5 AC079807.3 REDIC1 RP11-197P3.1 ZNF451 VXN SLC25A16 RP11-147I11.1 MND1 NECAB1 PRR5L RP11-118D22.3 CCNYL2 RP11-613H2.2 CD300LD OR5I1 BRD9P2 PRRT1 RP11-521C10.1 NPM1P51 TOB2P1 MTCO1P14 MYLK IFITM3 UBE2W
GAPDHP69 DPF1 RP11-25I15.1 RNY4P13 OR2L1P RP11-274M17.2 MRPL41 RPL32P31 AC037459.4 RP11-726G1.1 ZKSCAN7 CWC25 CD2BP2 TTC9 AC104306.1 RP13-926M18.1 ADGRA3 RPL37AP8 AC105052.1 MTCYBP7 RP4-654H19.2 KLLN NPM1P35 GNAI3 ZFP37
SYCE1L DNAJA1P5 PPP1R35 OVOS2P RGPD5 RPL5P18 RPL3P6 ZDHHC8BP HNRNPA1P7 RP11-475I24.9 AL354822.1 RP11-557B9.1 HNRNPA1P8 GAPDHP61 RP1-152L7.8 KRT18P48 GPHA2 PHOSPHO2 DEPDC1 HMGB1P42 DICER1 RBM8B KATNBL1 JTB NPM1P32

Transcription factor: HESX1 (HESX homeobox 1)
